# tRNA-dihydrouridine16 synthase activity

Organism: Homo sapiens
Source: Gene Ontology annotations
Aspect: molecular function
Evidence codes: IDA direct assay; IEA electronic annotation

Catalysis of the reaction: a 5,6-dihydrouracil16 in tRNA + NAD(P) = H+ + a uracil16 in tRNA + NAD(P)H.

Genes annotated directly (1):
- DUS1L (dihydrouridine synthase 1 like): enables, IDA PMID:39354220; IEA

Identifier: GO:0102262
Parent terms: is a tRNA dihydrouridine synthase activity
